Organism: Homo sapiens
Source: GenCC gene-disease validity submissions

Genes (1):
- TUBA4A (tubulin alpha 4a): strong (autosomal dominant, PanelApp Australia) PMID:37024973 PMID:39209701; strong (autosomal recessive, PanelApp Australia) PMID:37024973 PMID:39209701

Disease: oocyte/zygote/embryo maturation arrest 23
Identifier: MONDO:0979231
